# Compound_eye

Organism: Homo sapiens
Source: Enrichr library Jensen TISSUES
Set type: genes or proteins expressed in a tissue or cell type
Resource: http://tissues.jensenlab.org/

Genes (11):
SLC1A5, RHO, PARD3, PAX6, EYA2, DACH1, HCN1, NUP50, TIMELESS, LGALS4, EYA1
